Organism: Xenopus tropicalis
Source: Gene Ontology annotations
Aspect: cellular component
Evidence codes: IBA biological aspect of ancestor; IEA electronic annotation

Genes annotated directly (2):
- atp6v0e2 (ATPase, H+ transporting V0 subunit e2): part of, IBA
- atp6v0e1 (ATPase, H+ transporting, lysosomal 9kDa, V0 subunit e1): part of, IBA

Genes annotated directly: part of, IEA (4):
- atp6v0a1 (ATPase, H+ transporting, lysosomal V0 subunit a1)
- atp6v0a2 (ATPase H+ transporting V0 subunit a2)
- atp6v0a4 (ATPase H+ transporting V0 subunit a4)
- tcirg1 (T cell immune regulator 1, ATPase H+ transporting V0 subunit a3)

GO term: vacuolar proton-transporting V-type ATPase, V0 domain
The V0 domain of a proton-transporting V-type ATPase found in the vacuolar membrane.
Identifier: GO:0000220
Synonyms: vacuolar hydrogen ion-transporting ATPase V0 domain
Parent terms: is a proton-transporting V-type ATPase, V0 domain; part of vacuolar proton-transporting V-type ATPase complex
